Organism: Bos taurus
Source: Gene Ontology annotations
Aspect: biological process
Evidence codes: IEA electronic annotation

Genes annotated directly (2):
- SIX1 (SIX homeobox 1): involved in, IEA
- SIX4 (SIX homeobox 4): involved in, IEA

GO term: myotome development
The progression of the myotome over time, from its formation to the mature structure. The myotome is the portion of the somite that will give rise to muscle.
Identifier: GO:0061055
Parent terms: is a animal gross anatomical part developmental process; part of somite development
